GO term: regulation of taurine biosynthetic process
Species: Mus musculus
Database: Gene Ontology annotations
Description: Any process that modulates the rate, frequency or extent of taurine biosynthesis.
Identifier: GO:0062089
Parent terms: is a regulation of biosynthetic process; is a regulation of sulfur metabolic process
Regulates: regulates taurine biosynthetic process
Aspect: biological process
Evidence codes: IEA electronic annotation; ISO sequence orthology; ISS sequence or structural similarity

Genes annotated directly (1):
- Lrrc58 (leucine rich repeat containing 58): involved in, ISS; IEA; ISO
